# urea transmembrane transporter activity

Organism: Arabidopsis thaliana
Source: Gene Ontology annotations
Aspect: molecular function
Evidence codes: IBA biological aspect of ancestor; IDA direct assay; IEA electronic annotation; IGI genetic interaction

Enables the transfer of urea from one side of a membrane to the other. Urea is the water soluble compound H2N-CO-NH2.

Genes annotated directly (5):
- GAMMA-TIP (gamma tonoplast intrinsic protein): enables, IGI with SGD:S000001008 PMID:12860388
- DUR3 (urea-proton symporter DEGRADATION OF UREA 3 (DUR3)): enables, IDA PMID:12615950; IEA; IBA
- NIP6;1 (NOD26-like intrinsic protein 6;1): enables, IDA PMID:16363796
- TIP1;3 (tonoplast intrinsic protein 1;3): enables, IDA PMID:19022253
- TIP5;1 (tonoplast intrinsic protein 5;1): enables, IDA PMID:19022253

Identifier: GO:0015204
Parent terms: is a transmembrane transporter activity
